GO term: renal amino acid absorption
Species: Homo sapiens
Database: Gene Ontology annotations
Description: A renal system process in which amino acids are taken up from the collecting ducts, glomerulus and proximal and distal loops of the nephron. In non-mammalian species, absorption may occur in related structures.
Identifier: GO:1990297
Parent terms: is a renal absorption
Aspect: biological process
Evidence codes: IEA electronic annotation

Genes annotated directly (1):
- SLC6A18 (solute carrier family 6 member 18): involved in, IEA
